Gene set: GOMF_PROTEIN_KINASE_ACTIVITY
Species: Mus musculus
Database: MSigDB 2026.2.Mm, GO molecular function
Description: protein kinase activity
Exact source: GO:0004672

Members (575):
1810024B03Rik, 4921509C19Rik, Aak1, Aatk, Abl1, Abl2, Acvr1, Acvr1b, Acvr1c, Acvr2a, Acvr2b, Acvrl1, Akt1, Akt2, Akt3, Alk, Alpk1, Alpk2, Alpk3, Amhr2, Ankk1, Araf, Arhgap33os, Atm, Atr,
Aurka, Aurkb, Aurkc, Avp, Axl, Baz1b, Bckdk, Bcr, Blk, Blvra, Bmp2k, Bmpr1a, Bmpr1b, Bmpr2, Bmx, Braf, Brd2, Brd4, Brsk1, Brsk2, Btk, Bub1, Bub1b, Cad, Camk1,
Camk1d, Camk1g, Camk2a, Camk2b, Camk2d, Camk2g, Camk4, Camkk1, Camkk2, Camkv, Cask, Ccl11, Ccl12, Ccl3, Ccl5, Ccl8, Ccnd1, Ccnd3, Ccnh, Ccnk, Cdc42bpa, Cdc42bpb, Cdc42bpg, Cdc7, Cdk1,
Cdk10, Cdk11b, Cdk12, Cdk13, Cdk14, Cdk15, Cdk16, Cdk17, Cdk18, Cdk19, Cdk2, Cdk20, Cdk4, Cdk5, Cdk6, Cdk7, Cdk8, Cdk9, Cdkl1, Cdkl2, Cdkl3, Cdkl4, Cdkl5, Chek1, Chek2,
Chka, Chuk, Ciita, Cilk1, Cit, Clk1, Clk2, Clk3, Clk4, Coq8a, Coq8b, Cpne3, Csf1r, Csk, Csnk1a1, Csnk1d, Csnk1e, Csnk1g1, Csnk1g2, Csnk1g3, Csnk2a1, Csnk2a2, Csnk2b, Dapk1, Dapk2,
Dapk3, Dbf4, Dcaf1, Dclk1, Dclk2, Dclk3, Ddr1, Ddr2, Dgkq, Dipk1c, Dmpk, Dstyk, Dyrk1a, Dyrk1b, Dyrk2, Dyrk3, Dyrk4, Eef2k, Efemp1, Egfr, Eif2ak1, Eif2ak2, Eif2ak3, Eif2ak4, Elp1,
Epha1, Epha10, Epha2, Epha3, Epha4, Epha5, Epha6, Epha7, Epha8, Ephb1, Ephb2, Ephb3, Ephb4, Ephb6, Erbb2, Erbb3, Erbb4, Ern1, Ern2, Fam20c, Fastk, Fer, Fes, Fgfr1, Fgfr2,
Fgfr3, Fgfr4, Fgfrl1, Fgr, Fjx1, Flt1, Flt3, Flt4, Frk, Fyn, Gak, Gm4922, Gm5157, Gm5890, Gm6176, Gm6882, Gm7168, Gm7356, Gm7358, Grk1, Grk2, Grk3, Grk4, Grk5, Grk6,
Gsk3a, Gsk3b, Gucy2c, Gucy2d, Gucy2e, Gucy2f, Gucy2g, Haspin, Hck, Hipk1, Hipk2, Hipk3, Hipk4, Hjv, Hk1, Htatip2, Hunk, Igf1r, Ikbkb, Ikbke, Ilk, Insr, Insrr, Irak1, Irak2,
Irak3, Irak4, Itk, Itpka, Jak1, Jak2, Jak3, Kalrn, Kdr, Kit, Ksr1, Ksr2, Lats1, Lats2, Lck, Limk1, Limk2, Lmtk2, Lmtk3, Lrrk1, Lrrk2, Ltk, Ly6g6e, Lyn, Mak,
Map2k1, Map2k2, Map2k3, Map2k4, Map2k5, Map2k6, Map2k7, Map3k1, Map3k10, Map3k11, Map3k12, Map3k13, Map3k14, Map3k15, Map3k19, Map3k2, Map3k20, Map3k21, Map3k3, Map3k4, Map3k5, Map3k6, Map3k7, Map3k8, Map3k9,
Map4k1, Map4k2, Map4k3, Map4k4, Map4k5, Mapk1, Mapk10, Mapk11, Mapk12, Mapk13, Mapk14, Mapk15, Mapk3, Mapk4, Mapk6, Mapk7, Mapk8, Mapk9, Mapkap1, Mapkapk2, Mapkapk3, Mapkapk5, Mark1, Mark2, Mark3,
Mark4, Mast1, Mast2, Mast3, Mast4, Mastl, Matk, Melk, Mertk, Met, Mink1, Mknk1, Mknk2, Mlst8, Mmd, Mmd2, Mok, Mos, Mst1, Mst1r, Mtor, Mup1, Mup11, Mup2, Mup3,
Mup4, Mup5, Musk, Mylk, Mylk2, Mylk3, Mylk4, Myo3a, Myo3b, Nek1, Nek10, Nek11, Nek2, Nek3, Nek4, Nek5, Nek6, Nek7, Nek8, Nek9, Nim1k, Nlk, Nme1, Nme2, Nme7,
Npr1, Npr2, Nrbp1, Nrbp2, Nrg2, Nrk, Nrp1, Nrp2, Ntrk1, Ntrk2, Ntrk3, Nuak1, Nuak2, Obscn, Oxsr1, Pak1, Pak2, Pak3, Pak4, Pak5, Pak6, Pask, Pbk, Pck1, Pck2,
Pdgfra, Pdgfrb, Pdgfrl, Pdik1l, Pdk1, Pdk2, Pdk3, Pdk4, Pdpk1, Peak1, Pgk1, Phkg1, Phkg2, Pik3c3, Pik3ca, Pik3cb, Pik3cg, Pik3r4, Pikfyve, Pim1, Pim2, Pim3, Pink1, Pkdcc, Pkm,
Pkmyt1, Pkn1, Pkn2, Pkn3, Plk1, Plk2, Plk3, Plk4, Pnck, Pomk, Ppp1r9b, Prag1, Prkaa1, Prkaa2, Prkab1, Prkab2, Prkaca, Prkacb, Prkag1, Prkag2, Prkag3, Prkca, Prkcb, Prkcd, Prkce,
Prkcg, Prkch, Prkci, Prkcq, Prkcz, Prkd1, Prkd2, Prkd3, Prkdc, Prkg1, Prkg2, Prkx, Prpf4b, Pskh1, Ptk2, Ptk2b, Ptk6, Raf1, Rassf2, Ret, Rictor, Riok1, Riok2, Riok3, Ripk1,
Ripk2, Ripk3, Ripk4, Rock1, Rock2, Ror1, Ror2, Ros1, Rps6ka1, Rps6ka2, Rps6ka3, Rps6ka4, Rps6ka5, Rps6ka6, Rps6kb1, Rps6kb2, Rptor, Rskr, Sbk1, Sbk2, Sbk3, Sgk1, Sgk2, Sgk3, Sik1,
Sik2, Sik3, Slk, Smg1, Smok2a, Smok2b, Smok3a, Smok3b, Smok3c, Snrk, Sostdc1, Speg, Src, Srms, Srpk1, Srpk2, Srpk3, Stk10, Stk11, Stk16, Stk17b, Stk24, Stk25, Stk26, Stk3,
Stk31, Stk32a, Stk32b, Stk32c, Stk33, Stk35, Stk36, Stk38, Stk38l, Stk39, Stk4, Stk40, Stkld1, Strada, Stradb, Stt3a, Styk1, Syk, Taf1, Taok1, Taok2, Taok3, Tbk1, Tec, Tek,
Tesk1, Tesk2, Tex14, Tgfbr1, Tgfbr2, Tgfbr3, Tgfbr3l, Tie1, Tlk1, Tlk2, Tnik, Tnk1, Tnk2, Tnni3k, Top1, Trim24, Trim28, Trio, Trp53rkb, Trpm6, Trpm7, Tssk1, Tssk2, Tssk3, Tssk4,
Tssk5, Tssk6, Ttbk1, Ttbk2, Ttk, Ttn, Twf1, Txk, Tyk2, Tyro3, Uhmk1, Ulk1, Ulk2, Ulk3, Vrk1, Vrk2, Vrk3, Wee1, Wee2, Wnk1, Wnk2, Wnk3, Wnk4, Yes1, Zap70
